RSBN1L (Homo sapiens): relations recorded in MSigDB transcription factor motif sets

RSBN1L has its expression controlled by GATA1; GATA6.